Disease: Periapical Diseases
Species: Homo sapiens
Database: Rat Genome Database disease ontology annotations
Description: Diseases of the PERIAPICAL TISSUE surrounding the root of the tooth, which is distinguished from DENTAL PULP DISEASES inside the TOOTH ROOT.
Identifier: DOID:9002699
Synonyms: disease of periapical tissue; Periapical Disease; periapical tissue condition; periapical tissue disease; periapical tissue disorder
Parent terms: is a periodontal disease; is a Jaw Diseases
Child terms with annotated genes: periapical periodontitis (11); Radicular Cyst (1)
Evidence codes: ISO sequence orthology

Genes annotated directly (4):
- CCR2 (C-C motif chemokine receptor 2): ISO PMID:20113782
- CX3CL1 (C-X3-C motif chemokine ligand 1): ISO PMID:23829599
- PDGFB (platelet derived growth factor subunit B): ISO PMID:17509411
- TNFRSF11B (TNF receptor superfamily member 11b): ISO PMID:21793936

Further genes annotated to more specific terms (9):
ELANE, FGF2, IL17A, CXCR2, CCL2, CCL7, TBX21, CIITA, CCR3
